Organism: Xenopus tropicalis
Source: Gene Ontology annotations
Aspect: cellular component
Evidence codes: IBA biological aspect of ancestor; IEA electronic annotation

Genes annotated directly (3):
- cbx2 (chromobox 2): part of, IEA
- cbx7 (chromobox 7): part of, IEA
- ring1 (ring finger protein 1): part of, IEA

Genes annotated directly: part of, IBA (13):
bmi1, cbx4, cbx6, cbx8, pcgf1, pcgf2, pcgf3, pcgf5, pcgf6, phc1, phc2, phc3, syngr2

GO term: PRC1 complex
A multiprotein complex that mediates monoubiquitination of lysine residues of histone H2A (lysine-118 in Drosophila or lysine-119 in mammals). The complex is required for stable long-term maintenance of transcriptionally repressed states and is involved in chromatin remodeling.
Identifier: GO:0035102
Synonyms: Polycomb repressive complex 1
Parent terms: is a nuclear ubiquitin ligase complex; is a PcG protein complex
